Organism: Homo sapiens
Source: Human Phenotype Ontology gene annotations
Further genes annotated only to more specific terms: 440

Genes with this phenotype in their diseases (57):
- ELN (elastin): Familial thoracic aortic aneurysm and aortic dissection (ORPHA:91387, occasional)
- IFT80 (intraflagellar transport 80): Jeune syndrome (ORPHA:474, frequent)
- EFEMP2 (EGF-like fibulin extracellular matrix protein 2): Familial thoracic aortic aneurysm and aortic dissection (ORPHA:91387, occasional)
- SPRED1 (sprouty related EVH1 domain containing 1): Legius syndrome (ORPHA:137605, occasional)
- PIEZO2 (piezo type mechanosensitive ion channel component 2): Marden-Walker syndrome (OMIM:248700)
- RNF135 (ring finger protein 135): Overgrowth-macrocephaly-facial dysmorphism syndrome (ORPHA:137634, occasional)
- MAT2A (methionine adenosyltransferase 2A): Familial thoracic aortic aneurysm and aortic dissection (ORPHA:91387, occasional)
- PIK3C2A (phosphatidylinositol-4-phosphate 3-kinase catalytic subunit type 2 alpha): oculocerebrodental syndrome (OMIM:618440)
- TGFBR1 (transforming growth factor beta receptor 1): Loeys-Dietz syndrome 1 (OMIM:609192, 24/35); Familial thoracic aortic aneurysm and aortic dissection (ORPHA:91387, occasional)
- DYNC2I2 (dynein 2 intermediate chain 2): Jeune syndrome (ORPHA:474, frequent)
- RAF1 (Raf-1 proto-oncogene, serine/threonine kinase): LEOPARD syndrome 2 (OMIM:611554); Noonan syndrome 5 (OMIM:611553)
- RSPRY1 (ring finger and SPRY domain containing 1): Progressive spondyloepimetaphyseal dysplasia-short stature-short fourth metatarsals-intellectual disability syndrome (ORPHA:457395, frequent)
- LZTR1 (leucine zipper like post translational regulator 1): Noonan syndrome 2 (OMIM:605275)
- TGFB3 (transforming growth factor beta 3): Familial thoracic aortic aneurysm and aortic dissection (ORPHA:91387, occasional)
- MED12 (mediator complex subunit 12): FG syndrome type 1 (ORPHA:93932, frequent)
- RIN2 (Ras and Rab interactor 2): RIN2 syndrome (ORPHA:217335, frequent)
- SHOC2 (SHOC2 leucine rich repeat scaffold protein): Noonan syndrome-like disorder with loose anagen hair 1 (OMIM:607721, 17/32)
- DYNC2LI1 (dynein cytoplasmic 2 light intermediate chain 1): Jeune syndrome (ORPHA:474, frequent)
- CHRNG (cholinergic receptor nicotinic gamma subunit): Autosomal recessive multiple pterygium syndrome (ORPHA:2990, very frequent)
- DSE (dermatan sulfate epimerase): Musculocontractural Ehlers-Danlos syndrome (ORPHA:2953, very frequent)
- TTC21B (tetratricopeptide repeat domain 21B): Jeune syndrome (ORPHA:474, frequent)
- PTCH1 (patched 1): basal cell nevus syndrome 1 (OMIM:109400)
- DYNC2I1 (dynein 2 intermediate chain 1): Jeune syndrome (ORPHA:474, frequent)
- SMAD2 (SMAD family member 2): Loeys-Dietz syndrome 6 (OMIM:619656, 3/13); Familial thoracic aortic aneurysm and aortic dissection (ORPHA:91387, occasional)
- CEP120 (centrosomal protein 120): Jeune syndrome (ORPHA:474, frequent)
- CHST14 (carbohydrate sulfotransferase 14): Musculocontractural Ehlers-Danlos syndrome (ORPHA:2953, very frequent)
- SOS1 (SOS Ras/Rac guanine nucleotide exchange factor 1): Noonan syndrome 4 (OMIM:610733, 16/16)
- TGFB2 (transforming growth factor beta 2): Loeys-Dietz syndrome 4 (OMIM:614816, 16/31); Familial thoracic aortic aneurysm and aortic dissection (ORPHA:91387, occasional)
- ASAH1 (N-acylsphingosine amidohydrolase 1): Farber disease (ORPHA:333, occasional)
- IFT140 (intraflagellar transport 140): Jeune syndrome (ORPHA:474, frequent)
- TGFBR2 (transforming growth factor beta receptor 2): Loeys-Dietz syndrome 2 (OMIM:610168, 7/10); Familial thoracic aortic aneurysm and aortic dissection (ORPHA:91387, occasional)
- SMAD4 (SMAD family member 4): Familial thoracic aortic aneurysm and aortic dissection (ORPHA:91387, occasional)
- ABCC6 (ATP binding cassette subfamily C member 6): pseudoxanthoma elasticum (OMIM:177850)
- NRAS (NRAS proto-oncogene, GTPase): Noonan syndrome 6 (OMIM:613224, 4/5)
- ACTA2 (actin alpha 2, smooth muscle): Familial thoracic aortic aneurysm and aortic dissection (ORPHA:91387, occasional)
- DYNC2H1 (dynein cytoplasmic 2 heavy chain 1): Jeune syndrome (ORPHA:474, frequent)
- LOX (lysyl oxidase): Familial thoracic aortic aneurysm and aortic dissection (ORPHA:91387, occasional)
- HEY2 (hes related family bHLH transcription factor with YRPW motif 2): Familial thoracic aortic aneurysm and aortic dissection (ORPHA:91387, occasional)
- WDR19 (WD repeat domain 19): Jeune syndrome (ORPHA:474, frequent)
- MYLK (myosin light chain kinase): Familial thoracic aortic aneurysm and aortic dissection (ORPHA:91387, occasional)
- BRAF (B-Raf proto-oncogene, serine/threonine kinase): Noonan syndrome 1 (OMIM:163950, 3/18)
- PTPN11 (protein tyrosine phosphatase non-receptor type 11): Noonan syndrome 1 (OMIM:163950, 3/18)
- FOXE3 (forkhead box E3): Familial thoracic aortic aneurysm and aortic dissection (ORPHA:91387, occasional)
- THSD4 (thrombospondin type 1 domain containing 4): Familial thoracic aortic aneurysm and aortic dissection (ORPHA:91387, occasional)
- PRKG1 (protein kinase cGMP-dependent 1): Familial thoracic aortic aneurysm and aortic dissection (ORPHA:91387, occasional)
- KIAA0753 (KIAA0753): Jeune syndrome (ORPHA:474, frequent)
- SMAD3 (SMAD family member 3): aneurysm-osteoarthritis syndrome (OMIM:613795, 21/72); Familial thoracic aortic aneurysm and aortic dissection (ORPHA:91387, occasional)
- BGN (biglycan): Meester-Loeys syndrome (OMIM:300989, 4/10)
- MYH3 (myosin heavy chain 3): Autosomal recessive multiple pterygium syndrome (ORPHA:2990, very frequent)
- FBN1 (fibrillin 1): Familial thoracic aortic aneurysm and aortic dissection (ORPHA:91387, occasional)
- CDC42 (cell division cycle 42): Takenouchi-Kosaki syndrome (ORPHA:487796, frequent); Takenouchi-Kosaki syndrome (OMIM:616737)
- RIT1 (Ras like without CAAX 1): Noonan syndrome 8 (OMIM:615355, 5/19)
- MFAP5 (microfibril associated protein 5): Familial thoracic aortic aneurysm and aortic dissection (ORPHA:91387, occasional)
- MYH11 (myosin heavy chain 11): Familial thoracic aortic aneurysm and aortic dissection (ORPHA:91387, occasional)
- REST (RE1 silencing transcription factor): fibromatosis, gingival, 5 (OMIM:617626, 3/9)
- IFT172 (intraflagellar transport 172): Jeune syndrome (ORPHA:474, frequent)
- MAP2K1 (mitogen-activated protein kinase kinase 1): Noonan syndrome 1 (OMIM:163950, 3/18)

Phenotype: Abnormal sternum morphology
An anomaly of the sternum, also known as the breastbone.
Identifier: HP:0000766
Synonyms: Abnormality of the sternum; Pectus carinatum or pectus excavatum; Pectus deformities; Pectus deformity; Pectus excavatum or carinatum; Pectus excavatum or pectus carinatum
Parent terms: is a Abnormal thorax morphology
Child terms with annotated genes: Pectus excavatum (347); Pectus carinatum (182); Prominent sternum (15); Bulging of the costochondral junction (4); Rachitic rosary (7); Sternal punctate calcifications (1); Aplasia/Hypoplasia of the sternum (20); Bifid sternum (2); Abnormal sternal ossification (13); Supraumbilical raphe (1)
